Organism: Sus scrofa
Source: TISSUES (Jensen lab), experiments channel; confidence from 1 to 5 (part 1 of 3)
Aspect: BrendaTissueOBO

Genes annotated directly (1):
- GLI4 (GLI family zinc finger 4): confidence 1, Array | confidence 0, Array

Genes annotated directly: confidence 0, Array (3091):
A0A286ZQC2_PIG, A0A286ZRI9_PIG, A0A286ZS45_PIG, A0A287A642_PIG, A0A287A7T3_PIG, A0A287ALR0_PIG, A0A287ANG8_PIG, A0A287ANY8_PIG, A0A287AP59_PIG, A0A287ARF8_PIG, A0A287B0D9_PIG, A0A287BDN8_PIG, A0A287BHN8_PIG, A0A287BI91_PIG, A0A287BKE9_PIG, A0A287BKK9_PIG, A0A287BMT3_PIG, A0A287BQ00_PIG, A0A287BS73_PIG, A0A287BSJ4_PIG, A0A5G2Q838_PIG, A0A5G2QH53_PIG, A0A5G2QIM0_PIG, A0A5G2QVQ2_PIG, A0A5G2QXZ6_PIG,
A0A5G2R3N2_PIG, A0A5G2RB98_PIG, A0A5G2RCA9_PIG, A0A5G2RDH0_PIG, A0A5G2RF30_PIG, A0A5G2RHI4_PIG, AADAT, AAMDC, AARD, AASDHPPT, AASS, ABCB11, ABCB5, ABCC8, ABCD1, ABHD1, ABHD15, ABHD18, ABLIM2, ABRA, ABRAXAS1, ABT1, ACAA1, ACACB, ACAD10,
ACAD9, ACAN, ACAP1, ACAP3, ACBD4, ACBD6, ACKR2, ACKR5, ACMSD, ACOD1, ACOT4, ACR, ACRBP, ACSM3, ACSM5, ACTL10, ACTL7B, ACTN2, ACTR5, ACTR6, ACTRT2, ACTRT3, ACVR1C, ADAM2, ADAM21,
ADAM23, ADAM28, ADAMTS14, ADAMTS16, ADAMTS3, ADAMTS4, ADAMTS7, ADAMTSL1, ADARB1, ADARB2, ADAT1, ADCK2, ADCY10, ADCY2, ADCY3, ADCY4, ADCYAP1, ADGRA1, ADGRD2, ADGRE4, ADGRF1, ADGRF3, ADGRG2, ADGRG3, ADH1C,
ADIG, ADRA1D, ADSS1, AGBL5, AGFG2, AGMO, AGTR2, AGXT, AICDA, AIMP2, AIPL1, AIRE, AK5, AK8, AKAP3, AKAP5, AKIP1, AKNA, ALAS2, ALB, ALDH1A1, ALDH1A2, ALDH1B1, ALDOB, ALG1,
ALG9, ALKBH1, ALOX12B, ALOXE3, ALPK2, ALPL, ALX1, AMDHD1, AMHR2, AMIGO2, AMMECR1L, AMOTL2, AMZ1, ANGPT1, ANGPT4, ANGPTL1, ANKLE1, ANKMY1, ANKRD13B, ANKRD2, ANKRD29, ANKRD33, ANKRD33B, ANKRD34B, ANKRD35,
ANKRD40CL, ANKRD54, ANKRD61, ANKRD66, ANKZF1, ANO4, ANXA9, AOAH, AP1S3, AP3D1, AP3M2, APBA1, APBA2, APBB1, APIP, APOA2, APOBR, APOC2, APOM, APTX, AQP10, AQP2, AQP3, AQP4, AQP6,
AQP9, AR, ARAP1, ARHGAP1, ARHGAP20, ARHGAP22, ARHGAP23, ARHGAP28, ARHGAP44, ARHGEF28, ARHGEF33, ARID3C, ARL10, ARL11, ARL3, ARL4D, ARL5B, ARL6IP4, ARL9, ARMC8, ARPP21, ARR3, ARSB, ARSG, ART4,
ASB2, ASB4, ASB5, ASB8, ASGR2, ASNSD1, ASPA, ASTN1, ASTN2, ASXL3, ATAD3A, ATCAY, ATG12, ATG16L2, ATL1, ATP13A4, ATP1A3, ATP1B4, ATP2A1, ATP4A, ATP6V1B1, ATP8B4, ATRIP, AUNIP, AVP,
AVPR1B, AVPR2, AWAT2, AZGP1, B3GALNT1, B3GALT1, B3GALT4, B3GAT1, B3GAT2, B3GLCT, B3GNT4, B9D2, BAALC, BAIAP3, BAP1, BARHL1, BARHL2, BARX2, BATF2, BATF3, BBS10, BBS12, BBS7, BCAM, BCAN,
BCL2L10, BCL2L12, BCL7A, BCO1, BCO2, BDNF, BEND4, BEND6, BEST1, BEST4, BEX3, BEX5, BFSP1, BFSP2, BGLAP, BICD1, BIN2, BIVM, BLOC1S6, BLVRB, BMAL2, BMERB1, BMP3, BMPER, BMX,
BNIP5, BNIPL, BOLL, BORCS5, BPIFA2, BPIFB4, BRAT1, BRD8, BRINP2, BRMS1L, BSP1, BSX, BTN1A1, BTNL2, BTNL9, BUD31, C11orf1, C11orf42, C11orf53, C11orf65, C11orf97, C12orf10, C12orf50, C12orf56, C12orf66,
C13H3orf52, C14H10orf120, C14orf93, C17H20orf173, C17H20orf202, C17H20orf96, C17orf113, C17orf64, C17orf80, C19orf47, C1D, C1H15orf61, C1orf54, C1orf56, C1QL2, C1QTNF12, C1QTNF3, C21orf62, C2orf49, C2orf66, C2orf80, C3H16orf54, C3H16orf90, C3H16orf96, C3orf67,
C3orf84, C4BPB, C4H1orf162, C4H1orf52, C4orf33, C5AR2, C5H12orf57, C5orf22, C5orf49, C6H19orf18, C6H1orf174, C6orf163, C6orf52, C8A, C8H4orf50, C9orf116, C9orf24, CABLES2, CACNA1D, CACNA1E, CACNA1G, CACNA1S, CACNA2D2, CACNA2D4, CACNB1,
CACNG1, CACNG5, CACNG6, CACNG7, CACYBP, CADPS, CALHM4, CALHM6, CALML5, CAMK4, CAMKV, CAND2, CAPN1, CARMIL3, CASQ1, CASQ2, CATIP, CATSPERG, CAV2, CAVIN4, CBLC, CBLN2, CBLN3, CBX1, CBX2,
CBY2, CC2D2B, CCDC121, CCDC122, CCDC13, CCDC136, CCDC146, CCDC148, CCDC15, CCDC150, CCDC162P, CCDC166, CCDC17, CCDC170, CCDC177, CCDC180, CCDC185, CCDC191, CCDC198, CCDC28A, CCDC30, CCDC33, CCDC40, CCDC42, CCDC51,
CCDC68, CCDC70, CCDC77, CCDC81, CCDC85A, CCDC89, CCDC92, CCIN, CCKBR, CCL1, CCL22, CCL27, CCL8, CCN6, CCNB1IP1, CCNB3, CCNE2, CCNJL, CCNO, CCR1, CCR7, CCR9, CD1.1, CD101, CD14,
CD151, CD164L2, CD1E, CD244, CD27, CD28, CD300C, CD300LB, CD300LG, CD5L, CD70, CD8B, CDC37L1, CDC6, CDCA2, CDCA4, CDCA5, CDH12, CDH15, CDH18, CDH19, CDH24, CDHR1, CDK15, CDK5R1,
CDKL2, CDNF, CDT1, CDYL2, CEACAM19, CEACAM21, CEBPE, CELA1, CELF3, CELF4, CELF6, CENPP, CENPQ, CENPS, CENPT, CEP128, CEP135, CEP152, CEP162, CEP250, CEP290, CEP44, CEP55, CEP57L1, CEP63,
CEP70, CEP78, CEPT1, CERCAM, CFAP100, CFAP119, CFAP157, CFAP221, CFAP36, CFAP45, CFAP46, CFAP52, CFAP61, CFAP69, CFAP73, CHAC1, CHAC2, CHAF1B, CHAT, CHD5, CHI3L2, CHIT1, CHL1, CHML, CHN1,
CHRAC1, CHRM5, CHRNA1, CHRNA10, CHRNA2, CHRNA5, CHRNA7, CHRNB1, CHRNB4, CHRND, CHRNG, CHST13, CHST7, CHTF18, CIAO3, CIBAR1, CIBAR2, CIMAP1B, CIMAP1C, CIMIP2A, CIMIP2C, CIT, CKS2, CLCA2, CLCN6,
CLDN10, CLDN14, CLDN15, CLDN16, CLDN19, CLDN25, CLDN6, CLDND2, CLEC12A, CLEC1A, CLEC3A, CLEC5A, CLIP3, CLIP4, CLMB, CLSTN3, CLTRN, CLVS2, CLYBL, CMKLR2, CMSS1, CMTM5, CMYA5, CNGA2, CNGA3,
CNKSR1, CNKSR2, CNMD, CNN2, CNNM1, CNOT10, CNOT6, CNR1, CNR2, CNTN3, CNTN5, CNTN6, CNTNAP1, CNTROB, COA7, COASY, COCH, COIL, COL10A1, COL11A1, COL16A1, COL19A1, COL25A1, COL26A1, COL27A1,
COL28A1, COL4A3, COL4A5, COL7A1, COL9A1, COLQ, COMMD6, CORIN, COX16, COXFA4L2, CPA6, CPLANE2, CPLX3, CPN1, CPNE4, CPNE5, CPO, CPS1, CPXM1, CRABP2, CRACDL, CRELD1, CRH, CRIP3, CRISP1,
CRISP2, CRISPLD1, CRLF1, CROCC, CRPPA, CRTAM, CRTAP, CRYBA4, CRYBB1, CRYGS, CSAD, CSF3, CSGALNACT1, CSMD2, CSMD3, CSNK1A1, CSNK1G3, CST11, CST7, CST8, CST9L, CSTF2, CT55, CTBS, CTLA4,
CTNNA3, CTPS1, CTSL, CUTC, CWC15, CWH43, CX3CR1, CXCL9, CXCR3, CXCR5, CXHXorf66, CXXC5, CYB561D1, CYB561D2, CYB5R4, CYCS, CYLC2, CYP17A1, CYP19A1, CYP1A1, CYP1A2, CYP24A1, CYP26B1, CYP26C1, CYP2C293,
CYP39A1, CYP7A1, CYREN, CYSLTR1, CYTL1, DAGLB, DAPK1, DAW1, DAXX, DAZL, DBH, DCAF12L2, DCBLD2, DCDC2, DCHS2, DCLK3, DCLRE1C, DCPH1, DCST2, DCTN6, DDIAS, DDIT4L, DDN, DDO, DDX11,
DDX25, DDX4, DDX46, DDX51, DDX59, DEDD2, DEFB110, DEFB114, DEFB124, DEFB129, DENND2A, DENND4B, DENND5B, DEPDC1B, DEUP1, DGKK, DHH, DHODH, DHRS13, DHX34, DHX38, DIAPH1, DIO1, DIO3, DIPK1B,
DIPK1C, DIRAS1, DIRAS3, DIS3, DIS3L, DISC1, DKK1, DLEC1, DLG2, DLG3, DLGAP1, DLX1, DLX2, DLX3, DMAC2L, DMBX1, DMKN, DMP1, DMRT1, DMRTA1, DMRTC2, DMTN, DNA2, DNAAF10, DNAAF5,
DNAH10, DNAH11, DNAI1, DNAI2, DNAI4, DNAJC11, DNAJC18, DNAJC28, DNAJC5B, DNAJC5G, DNAJC6, DNAJC9, DNAL4, DNALI1, DNASE1, DNER, DNPEP, DNTT, DOCK3, DOCK4, DOK2, DOK4, DPEP2, DPH1, DPH6,
DPP3, DPPA2, DPPA5, DPY19L4, DPYS, DPYSL4, DPYSL5, DRAM1, DRC1, DRC11, DRC2, DRC4, DRD3, DRGX, DSCAM, DSCC1, DSN1, DTX1, DUOXA1, DUSP15, DUSP19, DUSP21, DUSP26, DUSP29, DVL3,
DYM, DYNC1I1, DYNC2I1, DYNC2I2, DYNLT4, DYSF, DZIP1, DZIP1L, DZIP3, E2F1, E2F6, E2F7, EARS2, EBF2, EBF4, ECRG4, EDN1, EFCAB11, EFCAB12, EFCAB6, EFCC1, EFHC1, EFNA3, EFNB3, EGF,
EGFL6, EGR2, EGR3, EHD2, EID1, EIPR1, ELAC2, ELAPOR2, ELAVL3, ELFN2, ELK4, ELMOD1, ELMOD2, ELOVL4, ELP5, ELP6, EML5, EMX1, EN1, ENC1, ENDOG, ENDOV, ENO3, ENPEP, EOMES,
EPB41L5, EPHA8, EPHB6, EPHX3, EPO, EPS8L1, ERCC4, ERCC6, ERI1, ERMARD, ERP27, ESAM, ESPL1, ESPN, ESR2, ETNK2, ETNPPL, ETV4, ETV7, EVC, EVPL, EVX1, EXOC3L1, EXOC3L2, EXOSC5,
EXTL1, EXTL2, EYA2, EYS, EZH2, F1RGA1_PIG, F1RHG2_PIG, F1RJ99_PIG, F1RK65_PIG, F1RNR1_PIG, F1RPC9_PIG, F1RQ46_PIG, F1RUF1_PIG, F1RYF6_PIG, F1S1H9_PIG, F1S1S3_PIG, F1S501_PIG, F1S6S2_PIG, F1S987_PIG, F1SAZ0_PIG, F1SBB8_PIG, F1SBY7_PIG, F1SER8_PIG, F1SFT7_PIG, F1SGR9_PIG,
F1SMF9_PIG, F1SMH2_PIG, F1SN48_PIG, F1SPF1_PIG, F1SRM6_PIG, F1SSK4_PIG, F1SSN1_PIG, F1ST22_PIG, F1SUY7_PIG, F5, FADS2, FAIM, FAM110A, FAM124A, FAM131B, FAM133B, FAM161B, FAM169A, FAM171A2, FAM180A, FAM181B, FAM187A, FAM209B, FAM20A, FAM219B,
FAM222B, FAM227B, FAM25A, FAM43A, FAM78B, FAN1, FANCB, FANCD2, FANCE, FANCI, FANCL, FANCM, FARP2, FARS2, FASLG, FASTK, FASTKD1, FBF1, FBLL1, FBLN7, FBXL16, FBXL7, FBXL8, FBXO15, FBXO24,
FBXO31, FBXO41, FBXW10B, FBXW8, FCAMR, FCRL6, FCRLB, FDXACB1, FDXR, FECH, FEZ1, FEZF2, FFAR1, FFAR2, FGB, FGF12, FGF13, FGF14, FGF17, FGF18, FGF2, FGF20, FGF5, FGF6, FGF9,
FHAD1, FHL5, FIBIN, FIG4, FIGNL1, FILIP1, FITM1, FIZ1, FKBP7, FKBPL, FKRP, FLYWCH2, FMNL1, FN3K, FN3KRP, FNDC1, FNDC5, FNDC7, FNDC8, FNDC9, FOLH1B, FOXE1, FOXH1, FOXN1, FOXR1,
FOXRED2, FREM2, FRMD3, FRMD5, FRMPD1, FRMPD3, FRMPD4, FRS3, FSCN2, FSCN3, FST, FSTL5, FTCD, FTSJ3, FUT1, FUZ, FXYD4, FYB2, FZD3, G0S2, G6PC2, GAB3, GABPB1, GABRA3, GABRD,
GABRG2, GABRQ, GABRR2, GAD2, GAL3ST4, GALNT15, GALNT16, GALR2, GAPDHS, GAR1, GARIN1A, GARIN2, GARIN3, GARIN4, GARNL3, GAS2, GAS2L2, GASK1B, GAST, GATA4, GATB, GATM, GBP1, GBX2, GC,
GCAT, GCHFR, GCK, GCSAM, GDAP1, GDF2, GEMIN6, GEMIN8, GFI1, GFI1B, GFOD1, GGT6, GH1, GHDC, GHRL, GIMAP2, GIMAP8, GINS2, GINS3, GJA5, GJA9, GJB7, GJD2, GLDN, GLE1,
GLP1R, GLP2R, GLRA2, GLRB, GLT8D2, GLTPD2, GNG13, GNPNAT1, GOLGA7B, GP1BA, GPATCH11, GPATCH3, GPC2, GPHB5, GPKOW, GPR12, GPR153, GPR158, GPR161, GPR26, GPR3, GPR37, GPR37L1, GPR6, GPR63,
GPR75, GPR82, GPR83, GPR85, GPR87, GPRC5B, GPRC6A, GPX5, GPX7, GRAP, GRB14, GRB7, GREB1, GREM2, GRHL3, GRIA2, GRIA4, GRID1, GRID2, GRIK2, GRIK5, GRIN2D, GRIP2, GRK1, GRK4,
GRM1, GRM3, GRM4, GRPEL1, GRWD1, GSC, GSDME, GSG1L2, GSX1, GTF2H2C, GTPBP8, GTSE1, GTSF1, GULP1, GXYLT2, GZMK, HAGH, HAGHL, HAL, HAO1, HAO2, HAPLN2, HAUS1, HAUS4, HAUS5,
HAVCR1, HAVCR2, HBE1, HBM, HBZ, HCAR1, HCN1, HCN4, HCRTR1, HDAC11, HDC, HDDC2, HDGFL1, HDHD5, HEATR4, HEATR6, HEMK2, HEPACAM, HEPHL1, HERC3, HERC5, HES3, HES6, HEY1, HEY2,
HGFAC, HHIPL2, HINT3, HJURP, HKDC1, HLA-DOB, HMCN2, HMGB3, HMGCLL1, HMMR, HNRNPA3, HNRNPUL2, HOGA1, HOXA1, HOXA3, HOXB1, HOXB13, HOXB7, HOXB9, HOXD1, HOXD12, HOXD13, HOXD9, HPD, HPF1,
HPN, HPRT1, HPS4, HPX, HRC, HROB, HS3ST5, HSD11B1L, HSF5, HSPA12B, HSPBP1, HTR1E, HTR1F, HTR2A, HTR2B, HTR3A, HTR6, HTR7, HYAL2, HYAL3, I3L7K4_PIG, I3LAM0_PIG, I3LBW9_PIG, I3LP47_PIG, I3LP88_PIG,
IAPP, IBSP, ICAM3, ID3, IER3, IFIT1, IFN-ALPHA-4, IFN-DELTA-5, IFT140, IFT22, IFT27, IFT38, IFT54, IFT56, IFT57, IGDCC4, IGFBPL1, IGFN1, IGSF21, IGSF5, IGSF6, IGSF9B, IL10, IL11RA, IL12RB1,
IL12RB2, IL13, IL15, IL16, IL17RB, IL17REL, IL1RAPL1, IL1RAPL2, IL22RA2, IL23R, IL4I1, IL5RA, IL7, IL7R, IL9R, ILDR2, IMPDH1, IMPG1, INHBE, INMT, INO80B, INO80C, INSM2, INSRR, INSYN1,
INTS10, IPO4, IPO7, IQCC, IQGAP3, IQSEC2, IQUB, IRAK1BP1, IRF5, IRF8, IRS4, IRX3, IRX4, ISCA2, ISG20, ITGAM, ITIH1, ITIH3, ITM2A, ITPRID1, IZUMO1, IZUMO1R, IZUMO3, JADE1, JAKMIP1,
JAKMIP3, JMJD7, JPH1, JPH3, K7GLM8_PIG, KAZN, KBTBD3, KBTBD8, KCNA1, KCNA7, KCNC1, KCNC4, KCND1, KCNE1, KCNE4, KCNG3, KCNH4, KCNH6, KCNH7, KCNH8, KCNIP4, KCNJ10, KCNJ13, KCNJ14, KCNJ15,
KCNJ16, KCNJ6, KCNJ9, KCNK10, KCNK12, KCNK13, KCNMB2, KCNMB3, KCNS1, KCNS3, KCNT1, KCNT2, KCTD13, KCTD18, KCTD6, KCTD7, KERA, KHDC3L, KHSRP, KIAA0040, KIAA0319, KIAA0408, KIAA0586, KIAA0754, KIAA1143,
KIAA1328, KIAA1549L, KIAA1614, KIAA1755, KIAA1958, KIF12, KIF1A, KIF22, KIF26B, KIF27, KIF5A, KIRREL3, KL, KLHDC9, KLHL12, KLHL21, KLHL23, KLHL25, KLHL3, KLHL31, KLHL38, KLHL4, KLHL40, KLHL41, KLHL8,
KLK1, KLKB1, KLRG1, KLRG2, KLRK1, KMT5B, KNG1, KPNA1, KPNA5, KPNA7, KRIT1, KRR1, KRT2, KRT222, KRT24, KRT32, KRT34, KRT35, KRT36, KRT39, KRT5, KRT73, KRT84, KRTDAP, KSR2,
KYAT1, LACTB, LACTBL1, LAG3, LAGE3, LAMA1, LAMB3, LARP1B, LARP6, LAX1, LAYN, LBX1, LBX2, LCMT2, LCN10, LCN12, LCN2, LCN8, LCN9, LDLRAD4, LENG1, LENG9, LEP, LFNG, LGALS12,
LGI4, LGR6, LHCGR, LHFPL5, LHX1, LHX4, LHX8, LHX9, LIAT1, LIG1, LIN28A, LIN7A, LINS1, LIPT2, LMLN, LMX1A, LMX1B, LNP1, LNPK, LOC100151922, LOC100152003, LOC100152475, LOC100152566, LOC100152623, LOC100152824,
LOC100153087, LOC100153261, LOC100153360, LOC100153496, LOC100153863, LOC100153913, LOC100153925, LOC100154405, LOC100154723, LOC100154782, LOC100155088, LOC100155267, LOC100155678, LOC100155738, LOC100155823, LOC100156107, LOC100156142, LOC100156231, LOC100156285, LOC100156421, LOC100156740, LOC100156904, LOC100156995, LOC100157017, LOC100157169,
LOC100157267, LOC100157391, LOC100157508, LOC100157581, LOC100157950, LOC100158069, LOC100511340, LOC100511607, LOC100511639, LOC100511675, LOC100511891, LOC100511945, LOC100512238, LOC100512945, LOC100512976, LOC100513011, LOC100513291, LOC100513390, LOC100513415, LOC100513557, LOC100513817, LOC100514009, LOC100514356, LOC100514465, LOC100514671,
LOC100515042, LOC100515044, LOC100515559, LOC100515824, LOC100516036, LOC100516039, LOC100516454, LOC100516720, LOC100516797, LOC100516817, LOC100516891, LOC100516963, LOC100517285, LOC100517502, LOC100517545, LOC100517595, LOC100517731, LOC100518052, LOC100518305, LOC100518442, LOC100518591, LOC100518616, LOC100518622, LOC100519326, LOC100519506,
LOC100519606, LOC100519633, LOC100519674, LOC100520117, LOC100520313, LOC100520342, LOC100520442, LOC100520491, LOC100520753, LOC100520757, LOC100520991, LOC100520992, LOC100521232, LOC100521743, LOC100521825, LOC100521984, LOC100522080, LOC100522088, LOC100522145, LOC100522147, LOC100522551, LOC100523123, LOC100523420, LOC100523805, LOC100523835,
LOC100523913, LOC100524016, LOC100524022, LOC100524156, LOC100524336, LOC100524576, LOC100525026, LOC100525053, LOC100525239, LOC100525476, LOC100525729, LOC100620532, LOC100621423, LOC100621771, LOC100622082, LOC100622415, LOC100622779, LOC100623441, LOC100624085, LOC100624094, LOC100624109-2, LOC100624136, LOC100624448, LOC100624683, LOC100625111,
LOC100625662, LOC100626147, LOC100626604, LOC100626731, LOC100627702, LOC100628183, LOC100736569, LOC100736607, LOC100736743, LOC100736929, LOC100737069, LOC100737224, LOC100737981, LOC100738083, LOC100738479, LOC102157603, LOC102157657, LOC102159067, LOC102162791, LOC102164641, LOC102164650, LOC102165484, LOC102165928, LOC106504438, LOC106504545,
LOC106505000, LOC106506965, LOC106507488, LOC106508962, LOC106509673, LOC106510297, LOC110255204, LOC110255212, LOC110255221, LOC110255769, LOC110255867, LOC110256445, LOC110256581, LOC110257692, LOC110257698, LOC110258123, LOC110258217, LOC110258323, LOC110258631, LOC110258855, LOC110258900, LOC110258939, LOC110258963, LOC110258967, LOC110259006,
LOC110259877, LOC110260678, LOC110261043, LOC110261298, LOC110262260, LOC110262267, LOC110262277, LOC396700, LOC396795, LONRF1, LONRF2, LOXL1, LOXL3, LPCAT2, LRAT, LRFN1, LRFN2, LRFN3, LRIT1, LRIT2, LRP2BP, LRP3, LRRC15, LRRC18, LRRC2,
LRRC30, LRRC38, LRRC3B, LRRC4, LRRC42, LRRC43, LRRC49, LRRC51, LRRC61, LRRC63, LRRC66, LRRC74B, LRRC75B, LRRC8E, LRRIQ1, LRRN3, LRRTM4, LSM14B, LTB4R, LTB4R2, LY6H, LY96, LYPD3, LYPD5, LYPD6B,
LYPLAL1, LYRM1, LYSMD1, LYSMD4, LZTS3, MAB21L4, MACROH2A2, MAD1L1, MAGEF1, MAGEL2, MAGIX, MAN2B2, MANBA, MANSC4, MAP1A, MAP3K14, MAP3K6, MAP6, MAP7D3, MAP9, MAPK8IP3, MAPT, MARCHF4, MARCHF8, MARCO,
MARK1, MATCAP2, MATN1, MB21D2, MBOAT4, MCF2, MCF2L2, MCHR1, MCM10, MCM9, MCMDC2, MCPH1, MCTS1, MCUB, MDFIC, MDGA1, MEAK7, MED11, MED18, MED4, MEDAG, MEIS2, MEIS3, MELK, METRN,
METTL13, METTL14, METTL22, METTL23, METTL24, METTL5, MFAP3L, MFSD2A, MGAT1, MGAT4D, MIA, MICU3, MID2, MIGA2, MIIP, MINAR1, MIPEP, MIR103-1, MIR106A, MIR125A, MIR1271, MIR128-1, MIR1307, MIR130A, MIR152,
MIR15A, MIR205, MIR206, MIR215, MIR2411, MIR29C, MIR323, MIR325, MIR335, MIR339-1, MIR362, MIR376B, MIR378-1, MIR429, MIR484, MIR487B, MIR500, MIR551A, MIR615, MIR652, MIR744, MIR98, MIR99A, MIRLET7I, MITD1,
MIX23, MKRN2OS, MKS1, MLC1, MLH3, MLLT11, MLN, MLXIPL, MMACHC, MME, MMP11, MMP12, MMP17, MMP19, MND1, MOCS2, MOCS3, MOGAT2, MORN2, MOS, MOXD1, MPG, MPHOSPH10, MPL, MPO,
MPP2, MPST, MRAP2, MROH7, MRPL30, MRPL36, MRPS14, MRPS28, MRTO4, MS4A8, MSANTD1, MSANTD3-TMEFF1, MSANTD4, MSH5, MSS51, MST1, MT-2B, MTA2, MTAP, MTBP, MTCL1, MTCL3, MTG1, MTHFD1L, MTNR1B,
MTRF1, MTRF1L, MUC20, MUTYH, MYBPC2, MYBPH, MYBPHL, MYF6, MYH7, MYL2, MYLK4, MYMK, MYO16, MYO19, MYO7A, MYOM1, MYOZ2, MZT1, NAB1, NACAD, NADK2, NAF1, NAGLU, NAGS, NANOS2,
NAPSA, NARF, NAT8, NAT9, NBAS, NCAPH2, NCF2, NCKAP5, NCMAP, NCR2, NDC80, NDE1, NDRG2, NDST3, NDUFAF4, NDUFAF5, NDUFAF6, NDUFB3, NEBL, NECTIN4, NEFH, NEK10, NEK2, NELL2, NETO1,
NEU2, NEU3, NEURL2, NEUROD1, NEUROD4, NEXMIF, NFATC4, NFE2, NFE2L3, NFIL3, NFYA, NHLH1, NINL, NKAIN1, NKIRAS1, NKX2-5, NKX3-1, NLE1, NLGN1, NLRP3, NLRP4, NLRP6, NLRX1, NMB, NMBR,
NMT2, NMU, NMUR2, NNMT, NOL4, NOP14, NOP2, NOP9, NOS1AP, NOS3, NOX3, NOX4, NOX5, NPAS1, NPC1L1, NPFFR1, NPFFR2, NPHP1, NPM1, NPPA, NPS, NPTX1, NPTX2, NPY1R, NPY2R,
NPY4R, NR0B1, NR0B2, NR1H4, NR2E1, NR4A2, NRDE2, NRG4, NRK, NRL, NRSN1, NRXN1, NRXN3, NSG2, NSMAF, NSUN5, NSUN6, NSUN7, NT5M, NTF3, NTHL1, NTMT1, NTN3, NTNG2, NTRK1,
NUBPL, NUCB2, NUDCD2, NUDT14, NUDT16, NUDT18, NUDT2, NUDT6, NUFIP1, NUGGC, NUP210L, NUP43, NUTM1, NWD2, NXPH2, NXPH3, NXPH4, NYAP2, OBP, OBP2B, OC90, OCIAD2, OCSTAMP, ODF1, ODF4,
OGDHL, OIT3, OLF42-3, OLFM3, OLFML1, OLIG3, OLR1, OMD, ONECUT1, OPALIN, OPLAH, OPN4, OPRM1, OPTC, OR10A4, OR11H7, OR13C3, OR1D5, OR2K2, OR2S2, OR4E1, OR4E2, OR4K17, OR51A7, OR51C1P,
OR51F1, OR51G2, OR51S1, OR52H1, OR52J3, OR52N5, OR52R1, OR56B1, OR56B4, OR5C1, OR6K3, OR6K6, OR6N2, OR6P1, OSBPL5, OSR2, OSTN, OTC, OTOA, OTOGL, OTOP3, OTUB2, OTUD6A, OTUD6B, OTUD7A,
OTX1, OTX2, OXT, P2RX1, P2RX2, P2RX3, P2RX7, P2RY6, P3H4, P4HTM, PAAF1, PACRGL, PADI3, PADI4, PAH, PAICS, PAK5, PALB2, PALM2AKAP2, PALMD, PALS2, PAM16, PAMR1, PANX2, PAOX,
PAPLN, PAPPA2, PAQR7, PARPBP, PASK, PATL1, PAX1, PAX4, PAX9, PBDC1, PCED1B, PCID2, PCLO, PCNX2, PCP4L1, PCSK1, PCYT1B, PDC, PDCD2L, PDE11A, PDE6C, PDE7A, PDGFB, PDK4, PDLIM2,
PDRG1, PDX1, PDZD4, PDZD7, PDZK1, PDZK1IP1, PEBP4, PELP1, PER2, PEX12, PEX2, PEX3, PFDN4, PFDN5, PGBD1, PGLYRP4, PGR, PHACTR1, PHF13, PHF21B, PHF24, PHGDH, PHKG1, PHLDB2, PHLDB3,
PHOX2A, PHTF1, PHYHIP, PIBF1, PIDD1, PIGF, PIGH, PIGL, PIGX, PIK3C2G, PIK3R6, PIM2, PIMREG, PIN1, PIPOX, PIWIL4, PJVK, PKD1, PKHD1, PKMYT1, PLA2G2A, PLA2G2D, PLA2G2F, PLA2G4A, PLA2G4E,
PLA2G4F, PLA2G6, PLAG1, PLB1, PLCB3, PLCD3, PLCD4, PLD5, PLEK, PLEKHA4, PLEKHB1, PLEKHG5, PLEKHO2, PLPPR1, PLPPR5, PLSCR3, PMAIP1, PMEL, PMF1, PMP2, PMS1, PMVK, PNLIPRP2, PNMA8A, PNMT,
PNPLA1, PNPLA3, PNPLA4, PNPT1, POC1A, PODN, PODXL2, POGLUT2, POLM, POLN, POLR1C, POLR1E, POLR2I, PON1, POP1, POP5, PORCN, POU1F1, POU2AF3, POU3F1, POU5F1, PPFIA4, PPM1J, PPOX, PPP1R14A,
PPP1R1A, PPP1R1C, PPP1R21, PPP1R36, PPP2R2B, PPP2R3A, PPRC1, PPY, PRDM5, PRDM8, PRELID2, PRIMPOL, PRKAG3, PRKRA, PROM2, PRPF40B, PRPSAP1, PRR14, PRR5, PRRX1, PRSS12, PRSS21, PRSS45P, PRSS53, PRSS57,
PRX, PRXL2B, PSAPL1, PSAT1, PSMB11, PSMC3IP, PSMD4, PSMG3, PSORS1C2, PSRC1, PSTPIP1, PTBP1, PTCD1, PTGFR, PTGR2, PTH2R, PTN, PTPA, PTPDC1, PTPN5, PTPRO, PTPRT, PTS, PTX3, PUS7L,
PUSL1, PVALB, PXYLP1, PYCARD, PYCR2, PYGM, QPCT, QRICH2, QTGAL, R3HDML, RAB11FIP3, RAB17, RAB20, RAB33A, RAB34, RAB37, RAB38, RAB44, RAB7B, RABEP2, RABEPK, RAD51, RAD52, RAG1, RAMAC,
RAMP1, RANBP3L, RANGRF, RARG, RASAL1, RASD1, RASGEF1B, RASGRP4, RASL10A, RASL11A, RASL12, RASSF5, RAX, RBBP4, RBBP8, RBBP8NL, RBFA, RBFOX1, RBM12B, RBM44, RBM45, RBP1, RBP3, RBP7, RCCD1,
RDH12, RDH16, RDH5, REC114, REEP4, RELB, REM2, REN, RERG, RETN, REV1, RFX8, RGCC, RGS12, RGS17, RGS18, RGS20, RGS3, RGS7, RGS7BP, RGSL1, RHBDL1, RHBDL2, RHBDL3, RHCG,
RHEX, RHO, RHOBTB3, RHOV, RIBC1, RILP, RIMKLB, RIMS2, RIMS4, RIOK1, RIPOR3, RIPPLY1, RLN2, RNASEH1, RNASEH2A, RND1, RNF113A, RNF138, RNF151, RNF183, RNF20, RNF214, RNF223, RNF25, RNF6,
ROGDI, ROM1, ROPN1, RORB, RPA2, RPH3A, RPIA, RPL17-C18orf32, RPL26, RPP25, RPS15, RPS29, RPS6KA2, RPS6KA6, RPS6KL1, RRAGD, RRH, RRP12, RRP8, RSAD1, RSL24D1, RSPH14, RSPH3, RSPO2, RSPO4,
RSRC1, RTP1, RTP3, RUBCNL, RUNDC3A, RWDD3, RXFP1, RXFP4, S100A12, S100A3, S100A4, S100A9, S100PBP, S1PR2, SAA2, SACK1G, SALL3, SAMD14, SAMTOR, SAR1B, SARDH, SARS2, SASH1, SAXO6, SBK1,
SBSPON, SCG2, SCG3, SCGN, SCN1B, SCN2A, SCN2B, SCN9A, SCNN1G, SCRN1, SCTR, SCUBE1, SCUBE2, SCYL1, SDR39U1, SDR42E1, SDS, SEC14L2, SEC14L5, SELE, SELENOK, SELENOV, SEMA3F, SEMA4C, SEMA5B,
SEMA6C, SENP7, SEPTIN12, SEPTIN3, SERPINA1, SERPINA11, SERPINA6, SERPINA7, SERPINC1, SERPIND1, SERPINE3, SETD1A, SETD4, SETD6, SEZ6L2, SFMBT1, SFR1, SFT2D3, SFTPA1, SFTPB, SFTPC, SFTPD, SFXN2, SGCG, SGCZ,
SGIP1, SGO1, SH2B2, SH2D1A, SH2D2A, SH2D4B, SH2D5, SH3BGR, SH3BP5, SH3GL3, SH3RF3, SH3TC1, SHB, SHCBP1, SHH, SI, SIAH2, SIGLEC15, SIM2, SIRAL1, SIRPB2, SIRT1, SIRT4, SIT1, SIX1,
SIX6, SKIC3, SKIDA1, SLA-DOA, SLAIN1, SLAMF8, SLAMF9, SLC12A5, SLC12A8, SLC13A2, SLC13A3, SLC13A4, SLC15A1, SLC16A11, SLC16A12, SLC16A14, SLC16A3, SLC16A7, SLC16A8, SLC16A9, SLC17A1, SLC17A8, SLC18A1, SLC1A2, SLC1A3,
SLC1A7, SLC22A13, SLC22A14, SLC22A6, SLC24A1, SLC24A3, SLC24A4, SLC24A5, SLC25A14, SLC25A15, SLC25A19, SLC25A22, SLC25A33, SLC26A7, SLC27A2, SLC28A1, SLC28A2, SLC29A4, SLC31A2, SLC34A2, SLC35D2, SLC35D3, SLC35F4, SLC36A4, SLC38A11,
SLC38A4, SLC39A2, SLC39A5, SLC39A6, SLC44A5, SLC46A2, SLC4A1, SLC4A10, SLC4A11, SLC4A1AP, SLC4A3, SLC5A4, SLC5A7, SLC60A2, SLC6A1, SLC6A12, SLC6A19, SLC6A2, SLC6A3, SLC6A4, SLC7A1, SLC7A10, SLC7A14, SLC7A2, SLC7A4,
SLC9A4, SLC9A5, SLC9A7, SLC9B2, SLC9D1, SLCO1C1, SLIT1, SLITRK1, SLITRK2, SLX9, SMARCD3, SMC5, SMG9, SMIM8, SMOC1, SMOX, SMPD5, SMPX, SMYD4, SNAP25, SNCA, SNED1, SNPH, SNRNP25, SNRNP27,
SNRPF, SNTA1, SNX12, SNX16, SNX21, SNX24, SNX31, SOCS1, SOFU1, SOWAHA, SOWAHD, SOX14, SOX3, SPA17, SPACA6, SPACA9, SPAG16, SPAG8, SPATA17, SPATA18, SPATA25, SPATA46, SPATA6, SPATA6L, SPATC1,
SPDL1, SPEF1, SPEF2, SPG21, SPIDR, SPINK1, SPIRE2, SPMI, SPMIP8, SPMIP9, SPNS3, SPOCD1, SPOCK1, SPOUT1, SPPL2C, SPR, SPRY3, SPRYD3, SPSB2, SPSB4, SPTA1, SPTSSB, SPTY2D1, SRL, SRPK2,
SRPK3, SRPX2, SRRD, SRRM4, SSBP3, ssc-miR-143-3p, ssc-miR-17-5p, ssc-miR-1839-5p, ssc-miR-19b, ssc-miR-30b-5p, ssc-miR-30c-5p, ssc-miR-545-3p, ssc-miR-708-5p, SSUH2, SSX2IP, ST18, ST3GAL4, STAC2, STAP1, STAP2, STARD4, STARD8, STAT4, STC1, STING1,
STK32A, STK32B, STMN4, STOML1, STOX1, STPG3, STRA6, STRIP2, STUM, STX1B, STYXL1, SUGCT, SUGP2, SUGT1, SULT2A1, SUMF1, SUMO3, SV2B, SWT1, SYCE1, SYCE1L, SYCE3, SYCN, SYCP2, SYDE2,
SYN1, SYNGR4, SYNRG, SYP, SYPL2, SYT13, SYT14, SYT16, SYT2, SYT3, SYT6, SYTL1, SYTL3, SYTL4, TAC3, TACC2, TACR2, TACSTD2, TAF1C, TAF1D, TAF3, TAF5, TAFA4, TAGLN3, TAS1R1,
TAS1R3, TAS2R41, TAS2R9, TBATA, TBC1D10B, TBC1D12, TBC1D19, TBC1D20, TBC1D25, TBC1D32, TBC1D7, TBK1, TBKBP1, TBPL2, TBR1, TBX18, TBX2, TBX20, TBX21, TBX4, TCAIM, TCEAL1, TCEAL8, TCEANC2, TCF19,
TCF7L1, TCL1A, TCTN2, TCTN3, TDH, TDP1, TDRD6, TDRD9, TDRKH, TECPR1, TECPR2, TEDC2, TEDDM1, TEFM, TEN1, TENM2, TENM3, TENT4A, TERT, TESC, TEX14, TEX30, TEX52, TEX9, TFAP2A,
TFAP2D, TFDP1, TFPI, TFR2, TGFA, TGFB3, TGM1, THAP1, THAP6, THAP9, THEMIS, THSD1, THTPA, THUMPD1, TIAM2, TICAM1, TICRR, TIE1, TIMD4, TIMELESS, TIMM10B, TIMM8A, TIPE2, TIRAP, TJAP1,
TLR10, TLX1, TM4SF4, TM4SF5, TMA16, TMC3, TMCO4, TMED6, TMED9, TMEM100, TMEM106A, TMEM107, TMEM108, TMEM114, TMEM126B, TMEM130, TMEM132B, TMEM132C, TMEM132E, TMEM138, TMEM143, TMEM14A, TMEM150C, TMEM151A, TMEM156,
TMEM170B, TMEM177, TMEM178A, TMEM178B, TMEM182, TMEM196, TMEM200A, TMEM202, TMEM208, TMEM212, TMEM220, TMEM223, TMEM229A, TMEM247, TMEM25, TMEM252, TMEM266, TMEM270, TMEM273, TMEM35A, TMEM38A, TMEM38B, TMEM40, TMEM63C, TMEM74,
TMEM82, TMEM86A, TMEM86B, TMEM89, TMEM8B, TMEM95, TMF1, TMPRSS11D, TMPRSS5, TMPRSS6, TNFAIP1, TNFRSF19, TNFRSF9, TNFSF11, TNFSF13, TNFSF13B, TNFSF15, TNFSF4, TNIP3, TNK1, TNN, TNNC2, TNNI3, TNNT1, TNNT2,
TNP2, TNR, TOE1, TOMM40L, TOP3B, TOPAZ1, TOX2, TP53I3, TP63, TP73, TPBG, TPRG1, TPRKB, TRAF3IP3, TREM2, TREX1, TRH, TRHDE, TRIB3, TRIM10, TRIM13, TRIM32, TRIM42, TRIM45, TRIM58,
TRIM59, TRIM67, TRIM7, TRIM72, TRIP4, TRIP6, TRMO, TRMT10C, TRMT11, TRMT1L, TRMT61B, TRMU, TRO, TROAP, TRPC3, TRPC6, TRPM3, TRPM8, TRPV2, TRPV3, TRPV4, TSC22D4, TSEN2, TSEN34, TSKS,
TSLIG3C, TSPAN18, TSPAN5, TSPOAP1, TSR2, TSSK2, TSSK3, TSTD3, TTBK2, TTC16, TTC21A, TTC21B, TTC27, TTC29, TTC36, TTC5, TTC6, TTC8, TTF1, TTLL4, TTLL6, TTYH1, TUBAL3, TUBD1, TUBE1,
TUBGCP5, TULP3, TXLNB, TXNDC9, TXNL4A, TYW1, TYW3, TYW5, UBAC2, UBAP1, UBASH3A, UBE2O, UBE2U, UBE2V1, UBIAD1, UBOX5, UBQLN3, UBR5, UBR7, UBXN10, UGGT2, UHRF1, ULK3, UMOD, UNC45A,
UNC5A, UNC5D, UNCX, UNKL, UOX, UPK1A, UPK1B, UPK2, UPK3A, UPK3BL2, UPP2, UQCC1, URAD, URGCP, USH1G, USHBP1, USP11, USP13, USP44, USP46, USP47, USP49, USP53, UTP15, VAV2,
VAV3, VAX2, VEGFC, VGF, VGLL1, VIT, VMA22, VMO1, VPREB1, VPS16, VRK2, VSIG1, VSIG10L, VSIG2, VSIG8, VSNL1, VSTM1, VSTM2B, VSTM2L, VSTM5, VSX2, VWA5A, VWA7, VWC2, VWC2L,
VXN, WARS2, WASF3, WBP2, WDR24, WDR27, WDR33, WDR54, WDR64, WDR72, WDR73, WDR74, WDR81, WDR89, WDR90, WDR91, WDR97, WEE2, WFIKKN2, WHRN, WIPF3, WNK3, WNT16, WNT2, WNT3,
WNT5A, WNT7B, WNT8B, WSCD2, WWC2, XKR5, XKR7, XKR8, XKRX, XPA, XRCC2, XYLB, XYLT2, YEATS4, YIF1B, YOD1, YTHDC2, ZACN, ZAN, ZBBX, ZBTB12, ZBTB24, ZBTB3, ZBTB32, ZBTB37,
ZBTB48, ZBTB49, ZBTB8B, ZC2HC1A, ZC3H12B, ZC3H8, ZCCHC8, ZCRB1, ZDBF2, ZDHHC15, ZDHHC22, ZDHHC24, ZDHHC8, ZFAT, ZFHX2, ZFHX4, ZFP28, ZFP69B, ZFTRAF1, ZFYVE19, ZFYVE28, ZGRF1, ZIC4, ZIC5, ZKSCAN2,
ZKSCAN4, ZKSCAN5, ZMAT1, ZMAT4, ZMYND10, ZMYND12, ZMYND15, ZNF133, ZNF175, ZNF185, ZNF2, ZNF202, ZNF205, ZNF213, ZNF215, ZNF235, ZNF25, ZNF263, ZNF274, ZNF277, ZNF283, ZNF322, ZNF35, ZNF354B, ZNF366,
ZNF367, ZNF385B, ZNF395, ZNF45, ZNF471, ZNF484, ZNF503, ZNF514, ZNF524, ZNF575, ZNF576, ZNF583, ZNF584, ZNF613, ZNF622, ZNF624, ZNF641, ZNF646, ZNF662, ZNF668, ZNF671, ZNF684, ZNF704, ZNF783, ZNF784,
ZNF786, ZNF79, ZNF81, ZNG1, ZP2, ZP3, ZP4, ZPLD1, ZPR1, ZRANB3, ZSCAN12, ZSCAN20, ZSCAN31, ZSWIM1, ZSWIM3, ZSWIM9

Genes annotated directly: confidence 1, Array (5955):
PLA1A, EXOC6, MIER1, BOLA3, SLC49A3, TNPO2, FBXO39, PRR19, LRRN2, DENND10, TFCP2L1, CD72, COG2, KDM8, PRDX3, MSRB1, GREB1L, TARBP2, RIT1, EDAR, CYP4A24, NOC4L, RPL35, TNPO3, COG8,
OSGEP, RGL2, ABHD13, HIVEP2, ZNF281, PDCD7, ATP5MG, NR5A2, CYP4B1, CCL21, ACSL3, PMPCB, CCDC93, ADORA2A, VSTM2A, DDX50, PLAU, DNAAF8, JADE2, CYP7B1, TRMT9B, PKD2, CATSPER2, FXYD7, KCTD11,
SENP2, SACK1F, SIDT2, MOV10, SEMA6D, MIR133B, ZDHHC23, PDIA2, SHTN1, PLAT, TMEM44, SERPINB8, FBP1, CLDN17, QRFP, BDH2, CDC20, SLC41A1, RGP1, MRS2, SMARCA4, TAL1, TRIO, KIF21A, TUBGCP6,
ANGPTL7, CCDC80, PLPBP, WDR75, OR6V1, LOC102165149, EZH1, PANK1, SNRPG, UPB1, ACTL6A, NDUFB9, BRD3, NFKBIE, NT5DC2, CEP76, SLC67A2, DRAM2, POFUT1, ADAP1, DAZAP1, FNTB, F1RJS7_PIG, HYCC1, CADM1,
RFTN1, ARHGAP31, THNSL2, STK10, ERBB2, ssc-miR-455-3p, AZI2, CYB5D2, GPR52, ESPNL, MAP2K6, ERI3, LGR4, GOPC, COMMD2, ZNF565, CLEC14A, STRBP, BRCA1, ssc-miR-199b-5p, THOC7, HSF2BP, BAIAP2, BUD23, DDHD1,
RWDD1, ELAPOR1, ALS2, CCSAP, RRM2B, MINDY1, TARDBP, CRYZ, DNAJA4, SLC61A1, DUOX1, PDK1, SYK, FAM120C, PTH2, ABCA5, FAM193A, FGFR1, CDKAL1, ZBTB18, SUPT5H, ZNF541, NNT, TUFM, ORC6,
LOC100624131, SGCE, SMIM19, SYNE3, HLTF, MMS19, ZBTB6, CDH2, GET1, TM6SF1, SNRNP40, CEP85L, ING2, PARVB, ADAM8, SIK1, G6PC3, DDX10, LTBP2, AHI1, TMEM230, C16orf58, VARS2, RUFY3, SNRNP48,
CBLN4, CARD14, SLC16A6, DDX52, ASCC1, DDRGK1, KIZ, UBR1, HDAC8, TTC3, S100A10, INTS2, DMXL2, PSMB7, HECTD4, AQP5, WSCD1, ADAMTS6, RAB11FIP4, RRM2, PMEPA1, PNO1, BLZF1, UPTI, LOC100513259,
RDH14, TRMT10A, THAP4, PIP4K2C, CCDC71, GOT1, GHR, LY9, A1BG, ITIH2, MRPL46, HSPB9, ZNF142, MIEF1, MRPS7, CHD7, RET, BCAS4, GPR19, LOC100523670, MROH6, NHLRC2, MED8, USP40, PLEKHM2,
SERAC1, FOXJ1, TOR2A, GSTA1, SELENOO, RIMBP2, MAST4, AGTPBP1, ENTREP2, UTP20, NAP1L1, DSE, METTL2A, NMD3, PPP1R10, KIF15, RFLNA, PODXL, SOAT1, WDR70, GRIFIN, NTN5, RBM41, OGN, CASTOR1,
MAP3K12, NUP98, MATN2, ABCA9, ITGB2, F1RXJ8_PIG, DSCAML1, P2RX4, RUSC2, DTX3, SESN2, LDAH, ZSCAN26, PHKA1, SRBD1, SLITRK6, TMEM201, CHRNA9, OXNAD1, RBMS1, SGPP1, SH2B1, TRIM35, LOC100520401, DLD,
MIR130B, KRT82, MED12L, BOD1L1, SEC61A2, FOXO4, GNPAT, MSX1, RARS2, ANXA1, MCTP2, BCL2L14, ARMCX2, MRPS5, RBM23, FBXO17, RNF152, WRAP73, KAT14, C9orf152, LOC110258581, LUC7L, EXOSC10, RNF111, SYT1,
UBE2G2, PRND, OPRK1, GGPS1, GRPR, SPOPL, SMARCD2, EMILIN1, MMGT1, PRAP1, HADHB, CALCR, LGALS1, DAB2IP, VANGL2, GPS2, MITF, KIFAP3, NSL1, CD36, MDGA2, ALPK1, EGLN2, SLC44A3, FKBP5,
PCK2, FAIM2, ACSS3, PDGFC, PHC1, MAP7D1, CXCL11, TSC22D2, BTG3, PNOC, MTMR3, A0A5G2RFA1_PIG, SEPTIN9, SGF29, KCND2, S100A14, RNF122, SLC6A17, LYPLA2, PARP8, FERMT1, RETREG2, MBIP, ID4, RNF141,
KCTD2, ZCCHC7, SHOX2, CPNE8, DYRK3, MSL1, SLC8A2, KRT10, ERCC6L2, ZNF280C, EP400, CRYBB2, KDF1, LOC100154179, HAND1, TLDC2, RNFT2, ZC3H3, ZNF438, SCNM1, ST7, MRPS27, PM20D1, MBD6, ZIC1,
LRRC41, DECR2, FNDC3A, RNF182, TAF11, TRAT1, PRMT9, FGF23, HTT, ARPC3, OCRL, MPZL2, LOC100622780, NR4A3, NTRK2, FRMD4A, CPLANE1, INIP, ELN, NCKIPSD, PRMT1, ASCL4, MIR326, NKX2-8, PRUNE1,
PPP1R14D, MAP4K1, CEP95, N4BP3, PTGES, SOS1, A0A287B4H3_PIG, IVL, MPHOSPH8, NCBP2, SEC61B, DDX20, TERF1, CAPN3, ITIH4, DACH1, UBASH3B, GIT1, RNF44, CFL2, CCL17, SPOCK2, LSM3, GNPTAB, LOC100157987,
POGLUT3, EXOSC6, TRMT13, LRRC32, F1RI37_PIG, ARK2C, UBA7, CENPF, IRGQ, MAP3K21, TTC39A, GRHL2, FAM199X, EMCN, ABHD10, CHCHD10, CUL2, SNX18, DNAJA3, FOXF2, NKG7, CARF, POLR1H, EFHD1, TSPAN2,
TBC1D22A, DCLRE1B, FDPS, FABP5, CXCL13, LOC100153468, RAB4A, VPS37D, GTPBP2, SHROOM2, KCNJ11, KCNG1, KIF23, AIG1, PRKDC, FHL2, ASF1B, TFF2, TIMP4, LUC7L3, POLR2C, TTC33, PMS2, ADAR, RABGGTA,
MPC2, FBXL3, NFKBIL1, ADGRG5, CHPT1, ZNF711, DENND6A, UBE3C, TTLL1, PARK7, ssc-miR-92a, PAK1IP1, SDAD1, SNX19, KCTD5, ENPP2, DIPK1A, GFRA2, BMP7, HAS1, SUPT6H, AMOT, ULK2, ZNF385A, ARHGAP29,
MBP, MECP2, CBR4, NDEL1, PSKH1, EDC3, GNPTG, PSMD6, CCN3, HCLS1, USP43, ZBTB39, CRELD2, SYNGR3, LOC100157285, E4F1, CCDC59, PLAA, ATL3, DRAXIN, UNC45B, SLC25A21, COPS8, CD99L2, TCAF1,
SEMA7A, LOC100156664, LOC100737265, METTL1, CEACAM16, LOC100152878, ZFYVE9, TLE1, SLC39A8, NCAPH, NOVA1, VPS37B, TLCD3A, CDC42BPA, LRP12, PKLR, MAP3K3, MIR149, GALNT3, RECK, LOC396787, RPS23, ZSWIM6, ODF2L, UBN1,
SIPA1L2, HSPA12A, EIF2B3, CCHCR1, IGFBP4, POLDIP2, ATXN7L1, NUBP1, JAM2, HSDL1, KIAA0513, GALT, RUVBL2, OGG1, SF3B4, OTUD7B, LRATD1, CYP2U1, DBNDD1, TRAF3, ZFYVE27, BOLA1, DAP3, AP2S1, CYP4V2,
HOXB4, PARVG, DEF8, CDK14, OSBPL10, TMX3, PDIK1L, RHOT1, LOC100523310, SPATA13, LRRC8C, TAF15, RABGAP1L, CENPV, NOP53, ZCCHC2, ZC3H12D, UNK, RAD51AP1, ALG13, NECAP2, NUMA1, HOXA7, FAM217B, RIPK4,
LRRK1, NME2, NICOL1, TAF10, CCNT1, PGM3, EBPL, HYPK, PDCD4, CCN2, CD79B, POLR3A, UTP25, LCP2, FAM171B, LOC100513362, SLC2A8, SST, ELL2, TUSC1, ODR4, CCDC97, WWTR1, CD93, TTC28,
APOBEC3B, INF2, RIN3, LCN15, MMD, ADAMTSL3, SNTB2, AKT2, HP, EFNA1, TRIM23, CAPN9, PABPC4, ANK3, CCDC126, FICD, STX11, ATXN1L, KDELR1, MAGI1, ESCO1, GGH, COG4, LOC100525471, TMTC2

Term: colon
The part of the large intestine that extends from the cecum to the rectum.
Identifier: BTO:0000269
Parent terms: part of large intestine; part of colorectum
